Kinase: MERTK.MER (MER proto-oncogene, tyrosine kinase)
Species: Homo sapiens
Database: PTMsigDB
Category: kinase substrate sites from in vitro kinase-to-phosphosite screens

Substrates and sites (28):
- NAXE (NAD(P)HX epimerase): Y152
- SRRM2 (serine/arginine repetitive matrix 2): Y2693
- MCM5 (minichromosome maintenance complex component 5): Y11
- SLK (STE20 like kinase): Y1194
- PGAM1 (phosphoglycerate mutase 1): Y92
- RPL4 (ribosomal protein L4): Y264
- EIF3C (eukaryotic translation initiation factor 3 subunit C): Y148
- BCAR1 (BCAR1 scaffold protein, Cas family member): Y433
- SUGT1 (SGT1 assembly cochaperone of MIS12 kinetochore complex): Y245; Y251
- MYH9 (myosin heavy chain 9): Y754
- RFC2 (replication factor C subunit 2): Y34
- OTUD4 (OTU deubiquitinase 4): Y373
- MSH2 (mutS homolog 2): Y172
- NELFE (negative elongation factor complex member E): Y367
- DSTN (destrin, actin depolymerizing factor): Y82; Y85
- FLNB (filamin B): Y1407
- HNRNPUL1 (heterogeneous nuclear ribonucleoprotein U like 1): Y68
- RBM17 (RNA binding motif protein 17): Y214
- PSMB5 (proteasome 20S subunit beta 5): Y133
- RPL18A (ribosomal protein L18a): Y63
- HNRNPL (heterogeneous nuclear ribonucleoprotein L): Y92
- EWSR1 (EWS RNA binding protein 1): Y222
- PPP1R11 (protein phosphatase 1 regulatory inhibitor subunit 11): Y64
- DDX3X (DEAD-box helicase 3 X-linked): Y462
- PSMA2 (proteasome 20S subunit alpha 2): Y57
- RIPK1 (receptor interacting serine/threonine kinase 1): Y341
- CLINT1 (clathrin interactor 1): Y293
- ATP2B1 (ATPase plasma membrane Ca2+ transporting 1): Y1093
